U3 snoRNA binding
Saccharomyces cerevisiae S288C, Gene Ontology annotations

Binding to a U3 small nucleolar RNA.

Identifier: GO:0034511
Parent terms: is a snoRNA binding
Aspect: molecular function
Evidence codes: IBA biological aspect of ancestor; IDA direct assay; IEA electronic annotation

Genes annotated directly (16):
- UTP9 (Utp9p): enables, IDA PMID:12068309
- CDC4 (SCF ubiquitin ligase complex subunit CDC4): enables, IBA
- NOP14 (snoRNA-binding rRNA-processing protein NOP14): enables, IDA PMID:12068309
- RRP9 (ribosomal RNA-processing protein RRP9): enables, IDA PMID:23509373; IEA; IBA
- UTP25 (rRNA-binding ribosome biosynthesis protein UTP25): enables, IDA PMID:20528918; IEA; IBA
- UTP15 (snoRNA-binding rRNA-processing protein UTP15): enables, IDA PMID:12068309
- BUD21 (Bud21p): enables, IDA PMID:12068309
- SNU13 (RNA binding protein SNU13): enables, IDA PMID:14730029; IDA PMID:17631273
- UTP6 (snoRNA-binding rRNA-processing protein UTP6): enables, IDA PMID:12068309; IBA
- DIP2 (snoRNA-binding rRNA-processing protein DIP2): enables, IDA PMID:12068309
- BMS1 (GTPase BMS1): enables, IDA PMID:16307926
- UTP8 (Utp8p): enables, IDA PMID:12068309
- UTP13 (U3 snoRNA-associated protein UTP13): enables, IDA PMID:12068309; IBA
- RRP5 (Rrp5p): enables, IDA PMID:24239293; IBA
- UTP10 (snoRNA-binding rRNA-processing protein UTP10): enables, IDA PMID:12068309
- NAN1 (Nan1p): enables, IDA PMID:12068309
